regulation of endothelial cell proliferation
Rattus norvegicus, Gene Ontology annotations

Any process that modulates the frequency, rate, or extent of endothelial cell proliferation.

Identifier: GO:0001936
Parent terms: is a regulation of epithelial cell proliferation
Regulates: regulates endothelial cell proliferation
Child terms with annotated genes: negative regulation of endothelial cell proliferation (83); positive regulation of endothelial cell proliferation (121); regulation of blood vessel endothelial cell proliferation involved in sprouting angiogenesis (46); regulation of vascular endothelial cell proliferation (56)
Aspect: biological process
Evidence codes: IEA electronic annotation; ISO sequence orthology; ISS sequence or structural similarity

Genes annotated directly (5):
- Aldh1a2 (aldehyde dehydrogenase 1 family, member A2): acts upstream of or within, ISO
- Kdr (kinase insert domain receptor): involved in, IEA
- Lep (leptin): involved in, ISS; IEA; ISO
- Tek (TEK receptor tyrosine kinase): involved in, IEA
- Tie1 (tyrosine kinase with immunoglobulin-like and EGF-like domains 1): acts upstream of or within, ISO

Shown not to apply (4):
- Angpt1 (angiopoietin 1): involved in, ISO
- Bmpr1a (bone morphogenetic protein receptor type 1A): involved in, ISO
- Fgf16 (fibroblast growth factor 16): involved in, ISO
- Fgf18 (fibroblast growth factor 18): involved in, ISO

Further genes annotated to more specific terms (188):
Acvrl1, Adam17, Adora2b, Ager, Aggf1, Agtr1a, Aimp1, Akt1, Akt3, Alox5, Ang, Apela, Apln, Aplnr, Apoe, Apoh, Arg1, Asz1, Atoh8, Atp5f1a, Atp5if1, Bmp4, Bmp6, Cav1, Cav2,
Ccl11, Ccl2, Ccl24, Ccr3, Cdh13, Cnmd, Col4a3, Cxcl12, Cxcr3, Cyba, Dicer1, Dlk1, Dll4, Dysf, Ecm1, Egf, Egfl7, Egr3, Emc10, Eng, F3, Fgf2, Fgfbp1, Fgfr1, Fgfr3,
Flt1, Flt4, Gata2, Gdf2, Ghrl, Ghsr, Gja1, Hmgb1, Hmgb2, Hmgb2l1, Hmgb2l2, Hmox1, Hspg2, Htr2b, Igf1, Igf2, Il10, Il12a, Il12b, Itga4, Itgb3, Jcad, Jun, Kng2, Krit1,
Lrg1, Mdk, Mef2c, Mir101-2, Mir101a, Mir106a, Mir10a, Mir10b, Mir126a, Mir126b, Mir129-1, Mir129-2, Mir130a, Mir132, Mir133b, Mir135b, Mir146a, Mir152, Mir15b, Mir16-2, Mir17, Mir193, Mir193a, Mir205, Mir20b,
Mir21, Mir22, Mir222, Mir23a, Mir24-1, Mir24-2, Mir26a1, Mir27a, Mir27b, Mir29a, Mir29b-3, Mir29b1, Mir29b2, Mir30b, Mir30e, Mir322, Mir322-2, Mir342, Mir34a, Mir361, Mir410, Mir487b, Mir494, Mir497, Mir499a,
Mir503, Mir503-2, Mir98, Mirlet7b, Mmrn2, Mtor, Mydgf, Nf1, Ngfr, Nr2f2, Nr4a1, Nrarp, Nras, Nus1, Pdcd10, Pdcd6, Pdcl3, Pdgfb, Pdpk1, Pgf, Pik3cd, Plcg1, Plxnb3, Pold4, Pparg,
Ppp1r16b, Prkca, Prkd1, Prkd2, Prl, Prox1, Ptprm, Rgcc, Rictor, Rptor, Scg2, Sema5a, Serpina3c, Sirt1, Sirt6, Slc39a9, Sp1, Sparc, Stat1, Stat3, Stat4, Stat5a, Sulf1, Synj2bp, Tgfbr1,
Thbs1, Thbs4, Tnf, Tnmd, Tsc2, Vash1, Vash2, Vegfa, Vegfb, Vip, Wnt2, Wnt5a, Zfp580
